Codeine Action Pathway
Rattus norvegicus, PathWhiz, Enrichment Map gene sets

Identifier: PW000411
Note: members projected from human orthologs

Genes (29):
- Adra1a (adrenoceptor alpha 1A)
- Atp1a1 (ATPase Na+/K+ transporting subunit alpha 1)
- Atp1a2 (ATPase Na+/K+ transporting subunit alpha 2)
- Atp1a3 (ATPase Na+/K+ transporting subunit alpha 3)
- Atp1a4 (ATPase Na+/K+ transporting subunit alpha 4)
- Atp1b1 (ATPase Na+/K+ transporting subunit beta 1)
- Atp1b2 (ATPase Na+/K+ transporting subunit beta 2)
- Atp1b3 (ATPase Na+/K+ transporting subunit beta 3)
- Cacna1a (calcium voltage-gated channel subunit alpha1 A)
- Cacna2d2 (calcium voltage-gated channel auxiliary subunit alpha2delta 2)
- Cacnb1 (calcium voltage-gated channel auxiliary subunit beta 1)
- Chrna4 (cholinergic receptor nicotinic alpha 4 subunit)
- Chrnb2 (cholinergic receptor nicotinic beta 2 subunit)
- Cyp2d4 (cytochrome P450, family 2, subfamily d, polypeptide 4)
- Drd1 (dopamine receptor D1)
- Fxyd2 (FXYD domain-containing ion transport regulator 2)
- Grin1 (glutamate ionotropic receptor NMDA type subunit 1)
- Grin2a (glutamate ionotropic receptor NMDA type subunit 2A)
- Htr1a (5-hydroxytryptamine receptor 1A)
- Kcnd2 (potassium voltage-gated channel subfamily D member 2)
- Oprm1 (opioid receptor, mu 1)
- Pcsk2 (proprotein convertase subtilisin/kexin type 2)
- Pomc (proopiomelanocortin)
- Scn10a (sodium voltage-gated channel alpha subunit 10)
- Scn1b (sodium voltage-gated channel beta subunit 1)
- Slc6a2 (solute carrier family 6 member 2)
- Slc6a3 (solute carrier family 6 member 3)
- Slc6a4 (solute carrier family 6 member 4)
- Ugt2b7 (UDP glucuronosyltransferase family 2 member B7)
